CEBPA (CCAAT enhancer binding protein alpha)
Homo sapiens, ChEA3 tissue library, brain

Content: genes co-expressed with the factor in samples of this tissue

Co-expressed genes (300):
TSC22D4, SHISA4, CD74, LAPTM5, APOE, PARVG, ITM2C, TNFSF12, CTSD, VSIR, RHOB, C1QC, SLCO2B1, S100A1, GPR37L1, IGSF8, AGT, DPP7, HLA-E, CSF1R, SUN2, CD81, GSN, GRINA, ADORA1,
CSRP1, PLEKHB1, HSPB8, CD53, HCLS1, NDRG1, CST3, FKBP8, ADAP1, TMBIM1, NDRG2, C1QB, SOX10, FAM107A, PAQR6, ADAM15, BIN1, CRYAB, ABHD8, TMEM151A, CLPTM1, GPRC5B, YPEL3, MAP1LC3A, WBP2,
ZBTB47, C1QA, ZER1, APLP1, RGCC, PADI2, GAS2L1, ITGAM, AC007325.2, APBB1IP, MLF2, EPHX1, THRA, ITPKB, SELENOP, ATP6V0E2, CMTM5, SIRPA, ITPK1, MAG, FBXO2, GRK2, TMEM54, MTSS2, BSG,
NFIX, PTPA, PTGDS, ST6GALNAC6, FXYD1, TUBA4A, APOD, PNPLA6, PLXNB3, AQP1, SPRYD3, TRIM47, SPI1, HDAC11, CTSF, NCDN, FAM163B, GUK1, S100B, MAP4, FCGR3A, GNG7, HR, MAOB, RP11-295K3.1,
RASL12, HAPLN2, SERPINA3, FAIM2, GATM, SNTA1, RASD2, SIRT2, MT3, ROGDI, CEND1, TMEM59L, MGLL, RAMP1, GIT1, EFHD1, NAPA, ASPNAT, PPP1R1B, MAPK8IP1, TOLLIP, CDK18, TMCC2, TLE5, MINK1,
TYROBP, ITM2B, CLIP2, VWF, TTYH2, PEA15, SNPH, FGF1, SLC22A17, SELENOW, NBL1, TPP1, SSH3, RHBDL1, RASD1, LGI3, ARF3, MYH14, APBB1, PIK3R5, DNAJB2, TREM2, RGS18, COBL, HCN2,
IRF2BP1, ALDOC, TNK2, TREML1, C2orf72, TMT1A, LHPP, MEF2D, DBNDD2, NR1D1, CNP, INF2, CLU, LMTK1, ABHD12, ACO2, PCSK1N, MBP, GPIHBP1, SEPTIN4, SEPTIN8, GPR37, TESK1, CD14, KLHDC3,
LY6E, DGKZ, TOM1L2, TNFSF13, ABCA2, MTCH1, MYRF, IPO13, PRKAR1B, TP53INP2, MAPRE3, NEURL1, FA2H, CBX7, SNCB, SEPTIN5, MOG, TUBB4A, C3, APLNR, RAB3A, ARHGEF2, KIFC2, KCNJ10, GNAO1,
CTSZ, CHADL, SASH3, PPP2R5B, SYNPO, PIP5K1C, PSD, USF2, TNS2, QDPR, ASPHD1, HSPA2, ZNF358, FES, TMIGD3, ARHGEF4, DIRAS1, KCNF1, GFAP, APOC4-APOC2, CSRNP1, SCAMP5, HTRA1, MT-ND4L, ADGRB2,
CEP170B, NUCB1, ARHGAP23, ACTR1B, DMTN, MAPK8IP3, SH3GLB2, FBP1, THY1, NHERF2, SLC25A18, COL9A2, AGAP2, KCNAB2, CDC42EP1, PCDHGC3, LYNX1, MAP3K10, ABTB1, CYBB, JPH3, TBC1D17, VAMP2, HHATL, HLA-DRB1,
OLFM2, CCDC3, BRSK1, CYBA, FOXO4, GDI1, PSAP, KLC2, DUSP26, GJC2, SMOX, PLEKHM2, RP11-434D2.10, ARF5, AGAP3, DLG4, MAFK, ANAPC2, TPPP, HIP1R, PINK1, MLC1, NOXA1, ZCCHC24, FBXO41,
JADE2, CAMTA2, OGDH, INTS1, ZFP36, SCAF1, TSC22D3, CNDP1, PHYHIP, B4GAT1, RUNDC3A, HLA-C, GADD45B, MAPK3, ARHGAP4, ATP1B2, PPP1R9B, SGK1, DAAM2, PPP1R12C, MT-ND2, NCS1, CD99L2, SLC6A1, PRKCG
